# IRF2 (interferon regulatory factor 2)

Organism: Homo sapiens
Source: ChEA3, Enrichr query co-occurrence library
Content: the 300 genes that most often appear with the factor in gene lists submitted for enrichment analysis

Co-occurring genes (298):
IRF1, NCOA3, STAT1, EGR1, FOS, NFKBIA, BHLHE40, JUN, JUNB, HOOK2, STAT3, KLF6, TRAF3, BCL6, B2M, TXNIP, CTDSP2, ZFP36, NFKB1, ATF3, ZFP36L1, ETS1, DUSP12, CEBPB, EFNA2,
TNFAIP3, BTG1, IFIT3, ARID5B, GBP2, PARP14, IRF7, DUSP6, IFIT2, CDKN1A, CXCL10, IRF9, IFIH1, NR3C1, IFITM3, SGK1, MYC, AURKB, DDIT4, STAT2, ZFP36L2, BTG2, PXDN, SAMD9L, RUNX1,
HIVEP2, ID2, PSMB9, HHAT, KLF4, ETS2, FOSL2, IRF8, RIGI, NFIL3, NFE2L2, SMAD3, HIF1A, ETV6, CD44, CTSS, NMI, LRIG1, PIK3R1, CXCR4, SMARCA2, PLPPR3, SAMHD1, CD47, GADD45B,
PARP12, ITM2C, FOXO3, IFI35, PDPK1, MCL1, MYH9, SOCS3, NFIA, TGFBR2, SEC14L2, ICAM1, LY6E, FOXO1, UBE2L6, LGALS3BP, CTSC, MRTFA, CD274, JAK2, CFLAR, PSMB8, TNFSF10, PKN1, ZHX2,
AHNAK, PFKFB3, CD74, CCND1, PRNP, PLSCR1, NAMPT, SP100, TAPBP, TSC22D3, DLEC1, CEBPD, SMAD7, PARP9, TCF7L2, DNPEP, DTX3L, SMIM29, BIRC3, ISG20, HOOK1, IRS2, DDR2, CITED2, GBP4,
NFKB2, SP110, ABCA1, AFF1, ARHGEF3, XAF1, ARRDC3, MYD88, MAFB, IER5, FASN, KLF13, BCL3, MAX, LYN, RGS2, IFITM1, ZEB2, PHLDA1, RSAD2, CELSR1, CASP1, PRDM1, TINAGL1, ID3,
TRIB1, TGM2, POLR1G, SLFN5, SDC4, ISG15, IFIT1, MBNL1, JAK1, RIN2, CCND2, TRIM25, PDE4B, MT2A, NFATC1, THBS1, DPYSL2, LONP1, KLF10, USP18, NFKBIZ, ADM, STAT6, NR4A2, ZC3HAV1,
ZFHX3, XBP1P1, ST3GAL1, LITAF, HECA, ADAR, GBP3, LGALS3, GATD3, TNFRSF1A, IFNGR1, TENT5A, TOX4, MTCH1, GADD45A, MAF, PLEKHA2, ZMIZ1, FKBP5, PIGU, ZNFX1, DDX60, ACTB, PML, SLC38A1,
TNFAIP2, LMO2, PRKCSH, FLI1, MSN, JUND, NOTCH1, PTPRJ, CD9, ITGA6, TRIM21, DUSP5, NLRC5, PSMB10, CLIC4, VEGFA, CCL5, RHOB, NEDD9, BRIP1, DUSP10, PNRC1, APP, VIM, MAP3K1,
IER3, RXRA, SLC38A2, PLPP3, PSME1, SOCS1, KLF9, CSF1, NDRG1, IL15RA, KLF3, ACSL1, SOCS2, IFI44, FOXP1, CASP4, MARCKS, GADD45G, RARA, MAP3K8, DHX15, TLR3, NCOR2, LGALS1, IQGAP2,
DHRS3, IFITM2, CCL2, ACTN1, EPAS1, NPPC, RREB1, CD83, PTP4A3, NR4A1, LMNA, RELB, IRF2BP2, MAP3K5, SLC2A1, ITM2B, LMO4, NIBAN1, FLNB, IL15, TNS3, GRN, IFI16, FYN, DRAM1,
LGMN, CTSB, ZMYND8, RORA, WSB1, GCH1, EIF2AK2, TNFRSF1B, CASP8, MKNK2, CMPK2, ALCAM, OAS2, ANXA2, SOX9, TGIF1, ZBTB20, RTP4, B3GNT2, RNF19B, BST2, MEF2C, SOD2
